cell body fiber
Rattus norvegicus, Gene Ontology annotations

A neuron projection that is found in unipolar neurons and corresponds to the region between the cell body and the point at which the single projection branches.

Identifier: GO:0070852
Synonyms: cell body fibre
Parent terms: is a neuron projection
Aspect: cellular component
Evidence codes: IDA direct assay; IEA electronic annotation; ISO sequence orthology

Genes annotated directly (11):
- Htr2a (5-hydroxytryptamine receptor 2A): located in, IDA PMID:23390419
- Cadm1 (cell adhesion molecule 1): located in, ISO
- Penk (proenkephalin): located in, IDA PMID:20686827
- Asl (argininosuccinate lyase): located in, IDA PMID:12445581
- Ass1 (argininosuccinate synthase 1): located in, IDA PMID:12445581
- Crhr2 (corticotropin releasing hormone receptor 2): located in, IDA PMID:21277852
- Srd5a2 (steroid 5 alpha-reductase 2): located in, IDA PMID:15305365; IEA
- Apc (APC regulator of WNT signaling pathway): located in, IDA PMID:23001297
- Sptbn4 (spectrin, beta, non-erythrocytic 4): located in, IEA; ISO
- Kcnj11 (potassium inwardly-rectifying channel, subfamily J, member 11): located in, IDA PMID:20102598
- Srd5a1 (steroid 5 alpha-reductase 1): located in, IDA PMID:15305365; IEA
